Populus euphratica: curated Gene Ontology annotations
Source: UniProt-GOA
Evidence codes: EXP inferred from experiment; IDA direct assay; IGI genetic interaction; ISS sequence or structural similarity

cytosol (cellular component, GO:0005829)
- IPS1 (Inositol-3-phosphate synthase 1): located in, IDA PMID:29579299

nucleus (cellular component, GO:0005634)
- IPS1: located in, IDA PMID:29579299
- SCL7 (SCARECROW-LIKE protein 7): located in, EXP PMID:20616154

inositol biosynthetic process (biological process, GO:0006021)
- IPS1: involved in, IGI with UniProtKB:P42801 PMID:16824097

5-methyltetrahydropteroyltriglutamate-homocysteine S-methyltransferase activity (molecular function, GO:0003871)
- P84542 (5-methyltetrahydropteroyltriglutamate--homocysteine methyltransferase): enables, ISS

GTPase activity (molecular function, GO:0003924)
- P84549 (Tubulin alpha chain): enables, ISS

adenosylhomocysteinase activity (molecular function, GO:0004013)
- P84532 (Adenosylhomocysteinase 2): enables, ISS
- P84533 (Adenosylhomocysteinase 1): enables, ISS

biotin carboxylase activity (molecular function, GO:0004075)
- P84546 (Biotin carboxylase): enables, ISS

citrate synthase activity (molecular function, GO:0036440)
- P84543 (Citrate synthase): enables, ISS

dihydrolipoyl dehydrogenase (NADH) activity (molecular function, GO:0004148)
- P84545 (Dihydrolipoyl dehydrogenase): enables, ISS

glutathione transferase activity (molecular function, GO:0004364)
- P84984 (Glutathione S-transferase 2): enables, ISS
- P84983 (Glutathione S-transferase 1): enables, ISS

glyceraldehyde-3-phosphate dehydrogenase (NADP+) (phosphorylating) activity (molecular function, GO:0047100)
- P84544 (Glyceraldehyde-3-phosphate dehydrogenase B): enables, ISS

inositol-3-phosphate synthase activity (molecular function, GO:0004512)
- IPS1: enables, IGI with UniProtKB:P42801 PMID:16824097

ketol-acid reductoisomerase activity (molecular function, GO:0004455)
- P84534 (Ketol-acid reductoisomerase, chloroplastic): enables, ISS

malate dehydrogenase (decarboxylating) (NADP+) activity (molecular function, GO:0004473)
- P84539 (NADP-dependent malic enzyme): enables, ISS

phosphopyruvate hydratase activity (molecular function, GO:0004634)
- P84541 (Enolase): enables, ISS

serine-type endopeptidase activity (molecular function, GO:0004252)
- P84982 (Probable ATP-dependent Clp protease proteolytic subunit): enables, ISS

sulfate adenylyltransferase (ATP) activity (molecular function, GO:0004781)
- P84547 (Sulfate adenylyltransferase): enables, ISS

transketolase activity (molecular function, GO:0004802)
- P84540 (Transketolase): enables, ISS
